Transcription factor: IRF8 (interferon regulatory factor 8)
Species: Homo sapiens
Database: TFLink, small- and large-scale evidence

Targets (14):
- CD68 (CD68 molecule)
- CFLAR (CASP8 and FADD like apoptosis regulator)
- CIITA (class II major histocompatibility complex transactivator)
- CYBB (cytochrome b-245 beta chain)
- DAB2 (DAB adaptor protein 2)
- GAS2 (growth arrest specific 2)
- IGF1 (insulin like growth factor 1)
- IL10 (interleukin 10)
- IL12A (interleukin 12A)
- IL1B (interleukin 1 beta)
- NCF2 (neutrophil cytosolic factor 2)
- NF1 (neurofibromin 1)
- TLR3 (toll like receptor 3)
- TLR4 (toll like receptor 4)
